Organism: Homo sapiens
Source: Orphanet rare diseases and associated genes

Associated genes (1):
- ZMYND11 (zinc finger MYND-type containing 11): role in the phenotype, PMID:25281490 PMID:22847950

Disease: ZMYND11-related developmental delay-speech delay-seizures-behavioral abnormalities-craniofacial dysmorphism syndrome due to 10p15.3 microdeletion
Identifier: ORPHA:687424
Parent terms: is a Distal deletion 10p syndrome; is a ZMYND11-related developmental delay-speech delay-seizures-behavioral abnormalities-craniofacial dysmorphism syndrome
